Organism: Bos taurus
Source: Gene Ontology annotations
Aspect: biological process
Evidence codes: IEA electronic annotation; ISS sequence or structural similarity

Genes annotated directly (4):
- FUT7 (fucosyltransferase 7): involved in, ISS
- RARRES2 (retinoic acid receptor responder 2): involved in, ISS
- MZB1 (marginal zone B and B1 cell specific protein): involved in, ISS
- OGT (O-linked N-acetylglucosamine (GlcNAc) transferase): involved in, IEA

Further genes annotated to more specific terms (28):
PTPN1, GRB14, BLVRB, RPS6KB1, CTSD, PID1, UCN2, CUL7, SIRT1, MSTN, PIP4K2B, KANK1, C1QTNF12, TRIB3, GRB10, FBXW8, SORL1, GKAP1, ERFE, PIP4K2C, PRKCB, INPP5K, NR1H4, PTPRE, PIP4K2A,
PRKCD, IGF2, IRS1

GO term: regulation of insulin receptor signaling pathway
Any process that modulates the frequency, rate or extent of insulin receptor signaling.
Identifier: GO:0046626
Synonyms: regulation of insulin receptor signalling pathway
Parent terms: is a regulation of signal transduction
Regulates: regulates insulin receptor signaling pathway
Child terms with annotated genes: negative regulation of insulin receptor signaling pathway (18); positive regulation of insulin receptor signaling pathway (10)
